Organism: Homo sapiens
Source: singleCellBase
Tissue: Blood

Markers, PMID 30949159 (2):
CD1A, CD207

Cell type: Langerhans cells, Blood
Papers: Single-Cell Transcriptome Analysis of CD34+ Stem Cell-Derived Myeloid Cells infected with Human Cytomegalovirus
